Organism: Schizosaccharomyces pombe
Source: Gene Ontology annotations
Aspect: biological process
Evidence codes: IBA biological aspect of ancestor; ISO sequence orthology

Genes annotated directly (2):
- ips1: involved in, IBA
- mss1 (GTPase mss1): involved in, ISO

Further genes annotated to more specific terms (2):
nfs1, slm3

GO term: mitochondrial tRNA wobble uridine modification
The process in which a uridine in position 34 of a mitochondrial tRNA is post-transcriptionally modified.
Identifier: GO:0070899
Parent terms: is a tRNA wobble uridine modification; is a mitochondrial tRNA modification
Child terms with annotated genes: mitochondrial tRNA wobble position uridine thiolation (2)
